Temocapril Action Pathway
Homo sapiens, PathWhiz, Enrichment Map gene sets

Identifier: PW000710

Genes (3):
- ACE (angiotensin I converting enzyme)
- AGT (angiotensinogen)
- REN (renin)
